# embryonic pattern specification

Organism: Homo sapiens
Source: miEAA, miRPathDB GO Biological process mature

microRNAs (11):
- hsa-miR-145-5p
- hsa-miR-148a-3p
- hsa-miR-186-5p
- hsa-miR-200a-3p
- hsa-miR-205-5p
- hsa-miR-206
- hsa-miR-212-3p
- hsa-miR-22-3p
- hsa-miR-34a-3p
- hsa-miR-34a-5p
- hsa-miR-624-3p
